Organism: Mus musculus
Source: Gene Ontology annotations
Aspect: molecular function
Evidence codes: EXP inferred from experiment; IBA biological aspect of ancestor; IC inferred by curator; IDA direct assay; IEA electronic annotation; IGI genetic interaction; IMP mutant phenotype; ISO sequence orthology; ISS sequence or structural similarity; NAS non-traceable author statement; TAS traceable author statement

Genes annotated directly (63):
- Abcc8 (ATP-binding cassette, sub-family C member 8): enables, ISO (occurs in plasma membrane; directly positively regulates inward rectifier potassium channel activity) PMID:15613469
- Ada (adenosine deaminase): enables, IMP PMID:8634299; IDA PMID:8672487; IEA; ISO
- Adam33 (a disintegrin and metallopeptidase domain 33): enables, NAS PMID:11814695
- Adam8 (a disintegrin and metallopeptidase domain 8): enables, IDA PMID:12135759; IDA PMID:12372841
- Adat2 (adenosine deaminase, tRNA-specific 2): enables, IDA PMID:34057470; IDA PMID:40120092; IEA
- Adat3 (adenosine deaminase, tRNA-specific 3): enables, IDA PMID:34057470; IDA PMID:40120092
- Adh6a (alcohol dehydrogenase 6A (class V)): enables, IEA; IBA
- Adh6b (alcohol dehydrogenase 6B (class V)): enables, IEA; IBA
- Cdip1 (cell death inducing Trp53 target 1): enables, IBA
- Cdo1 (cysteine dioxygenase 1, cytosolic): enables, IDA PMID:16492780; IEA; ISO
- Chordc1 (cysteine and histidine rich domain containing 1): enables, IDA PMID:12965203; IBA; IEA
- Crebbp (CREB binding protein): enables, IMP PMID:14594809; IEA
- Crip1 (cysteine-rich protein 1): enables, IBA; ISO; ISS PMID:7999070; ISS PMID:9126610
- Ddah1 (dimethylarginine dimethylaminohydrolase 1): enables, ISO PMID:12441345
- Dnmt1 (DNA methyltransferase 1): enables, IDA PMID:11399088; IEA
- Dpys (dihydropyrimidinase): enables, ISO; ISS PMID:7626590
- Enpp1 (ectonucleotide pyrophosphatase/phosphodiesterase 1): enables, IDA PMID:23027977; IDA PMID:30356045
- Enpp2 (ectonucleotide pyrophosphatase/phosphodiesterase 2): enables, IDA PMID:21240269; IBA; ISO; IEA
- Enpp5 (ectonucleotide pyrophosphatase/phosphodiesterase 5): enables, IDA PMID:28898552; IEA; ISO
- Fnta (farnesyltransferase, CAAX box, alpha): contributes to, ISO
- Gcm1 (glial cells missing homolog 1): enables, IDA PMID:12297286
- Gda (guanine deaminase): enables, IEA; IBA
- Glo1 (glyoxalase 1): enables, IDA PMID:18695250; IEA; ISO
- Hrg (histidine-rich glycoprotein): enables, ISS; IBA; ISO
- Ins2 (insulin II): enables, IGI with Slc30a8 (part of insulin processing) PMID:20424817; ISO (part of insulin processing) PMID:35529069
- Itgb1bp2 (integrin beta 1 binding protein 2): enables, IDA PMID:12965203; IBA; IEA
- Kdm1b (lysine (K)-specific demethylase 1B): enables, IDA PMID:19407342; IEA; ISO
- Litafd (LITAF domain containing): enables, IBA
- Mefv (Mediterranean fever): enables, NAS PMID:10818206; IEA
- Msrb1 (methionine sulfoxide reductase B1): enables, IDA PMID:14699060
- Msrb2 (methionine sulfoxide reductase B2): enables, IDA PMID:14699060
- Msrb3 (methionine sulfoxide reductase B3): enables, IEA; ISO; ISS PMID:14699060
- Mt1 (metallothionein 1): enables, TAS PMID:11792622; ISS; ISO
- Mt2 (metallothionein 2): enables, TAS PMID:11792622; ISS; ISO
- Mt3 (metallothionein 3): enables, IC PMID:21726645; IDA PMID:7931547; ISO; IEA
- Mybbp1a (MYB binding protein (P160) 1a): enables, TAS PMID:10644447
- Nudt12 (nudix hydrolase 12): enables, IDA PMID:31101919
- Pggt1b (protein geranylgeranyltransferase type I, beta subunit): contributes to, ISO | enables, ISS; ISO
- Pikfyve: enables, IDA PMID:9858586
- Ptch1 (patched 1): enables, NAS PMID:10500113
- Qpct (glutaminyl-peptide cyclotransferase (glutaminyl cyclase)): enables, ISS; IBA; ISO
- Qtrt2 (queuine tRNA-ribosyltransferase accessory subunit 2): enables, NAS PMID:19414587
- Rag1 (recombination activating 1): enables, IDA PMID:9228952
- Rag2 (recombination activating gene 2): enables, IDA PMID:15964836; IDA PMID:18033247
- Rc3h1 (RING CCCH (C3H) domains 1): enables, IDA PMID:25697406
- Rps29 (ribosomal protein S29): enables, IEA; ISS; IBA; ISO; 1 more
- S100a6 (S100 calcium binding protein A6 (calcyclin)): enables, IDA PMID:2358072
- Siah1a (siah E3 ubiquitin protein ligase 1A): enables, IDA PMID:16615911; IEA; ISO
- Ski (ski proto-oncogene): enables, ISS; ISO; IEA
- Slc30a7: enables, IC PMID:12446736
- Smpd1 (sphingomyelin phosphodiesterase 1, acid lysosomal): enables, IDA PMID:8702487; IEA; ISO
- Smpdl3b (sphingomyelin phosphodiesterase, acid-like 3B): enables, IDA PMID:27687724
- Sytl3 (synaptotagmin-like 3): enables, NAS PMID:11327731
- Sytl4 (synaptotagmin-like 4): enables, NAS PMID:11327731
- Tmem163 (transmembrane protein 163): enables, ISS; IBA; ISO; IEA
- Trim2 (tripartite motif-containing 2): enables, NAS PMID:11432975; IEA
- Zbtb32: enables, IDA PMID:20544958
- Zc3h12a: enables, EXP (has input ChEBI:29105) PMID:26927947
- Zfp326: enables, IDA PMID:9809746
- Zfp37: enables, TAS PMID:8660973
- Zmynd11: enables, IDA PMID:24590075; IEA; ISO
- Zng1 (Zn regulated GTPase metalloprotein activator 1): enables, IBA
- Zpr1: enables, IDA PMID:8650580; IEA

Genes annotated directly: enables, IEA (480):
Gatad1, Nfxl1, Rnf144b, Upf1, Traf6, Trim54, Fbxo43, Usp5, Marchf4, Map3k1, Prickle3, Ptprz1, Tada2b, Zfand3, Adamts8, Afg3l2, Mmp27, Zfr, Cpe, Rnf145, Rnf216, Zfp512b, Cpxm1, Mid1, Nr1i2,
Ppard, Rnf146, Enpep, Trim15, Mmp3, Otud7a, Tll1, Traf5, Cul9, Ca6, Rnf167, Lvrn, Trim7, Tnfaip3, Zmat1, Bmp1, Rbm4b, Lhx4, Nr5a1, Rbx1, Agbl2, Trafd1, Prkca, Mmp20, Mmp14,
Sf3a2, Lin28a, Morc3, Nr4a3, Vat1l, Marchf1, Mib1, Rorc, Mmp1b, Rabgef1, Zswim3, Ears2, Neil2, Noazfp, Gata5, Rnf19a, Zswim6, Tcea1, Zcwpw1, Usp39, Lhx3, Mmp15, Sf3a3, Mmp7, Zmym6,
Zcchc14, Vat1, Thrb, Trim21, Zcchc17, Nfx1, Dytn, Trim38, Trim13, Trim27, Polr1h, Adamts15, Zfp407, Zfand2b, Zfp512, Wbp4, Zfp318, Zcchc9, Morc1, Brca1, L3mbtl1, Otud7b, Hltf, Mmp2, Setdb2,
Rnf14, Nr4a1, Usp22, Rora, Tcea3, Zcchc2, Trps1, Trim30d, Usp13, Lhx5, Mmp19, Ca11, Adamts2, Ttf2, Rnf7l, Gtf2h2, Nr2e3, Rnf217, Zgrf1, Anapc11, Usp44, Apex2, Ighmbp2, Zmat4, Zswim1,
Trim34a, Pole, Nr1h2, Ankib1, Gata2, Nsmce2, Sec23b, Prkcb, Ark2c, Nanos2, Zfp385b, Zmiz2, Dtx1, Setmar, Dtnb, Traf2, Mtr, Trim68, Zfp622, Zfp385a, Nr3c2, Prickle2, Rxrb, Zcchc24, Trim43b,
Pex10, Zmym1, Dctd, Dbf4, Dnlz, Zfand1, Trim55, Peg10, Cpxm2, Nr2c1, Ca15, Zcchc8, Zcchc7, Adamts1, Agbl4, Nanos3, Trim30a, Zmym2, Zmym4, Cpa1, Trim5, Tut1, Apobec1, Myt1, Siah2,
Prdm9, Cpm, Nr2f1, Arih2, Trim43c, Cnbp, Trim12c, Trim72, Rxrg, Usp3, Herc2, Mmp17, Marchf8, Trhde, Ca5a, Lmcd1, Hivep1, Mid2, Prkcg, Rarg, Zc3hc1, Rnf31, Zmat3, Sobp, Mbtd1,
Hnf4a, Dmd, Esrrb, Nr2e1, Sf1, Ubr4, Trim11, Trim41, Hdac6, Rnpepl1, Nr4a2, Rarb, Agtpbp1, Marchf5, Trim37, Morc4, Marchf3, Gata1, Dtna, Aebp1, Usp20, St18, Trip4, Pglyrp2, Lhx1,
Tut7, Trim10, Mmp25, Trim9, Matr3, Mmp24, Rorb, Usp51, Nr1h4, Rnf24, Tada2a, Npepps, Zranb3, Dnajc21, Zglp1, Trim46, Phc2, Mep1b, Trim14, Top3a, Trim23, Gata6, Pias3, Trim60, Ubr7,
Znfx1, Cpz, Trim80, Ca3, Rnf139, Brap, Ehmt1, Rbm20, Rtl4, Ca8, Pias2, Agbl3, Trim36, Trim17, Adamts5, Neil1, Ubr5, Esrrg, Zcchc12, Zfand6, Zcrb1, Zfand5, Anpep, Marchf11, Srek1ip1,
Supt4a, Ar, Zswim7, Trim16, Mmp11, Dtx2, Tcea2, Nr2f6, Recql4, Blvra, Trim35, Cpn1, Trim6, Zmat2, Srsf7, Marchf10, Zswim4, Zcchc13, Tll2, L3mbtl3, Ca10, Agbl5, Trim42, Mep1a, Esr2,
Pglyrp3, Mmp28, Trim31, Ca4, Pglyrp1, Nr1i3, Rnf151, Trim43a, Agbl1, Pnma3, Dnpep, Mib2, Mmp21, Astl, Usp49, Rnf19b, Zcwpw2, Trim63, Hnf4g, Tut4, Prkn, Nr1h3, Gatad2b, Nr1h5, Neil3,
Pgr, Pglyrp4, Trim29, Trip12, Trim39, Mmp23, Trim3, Rtl3, Aopep, Polr2i, Fbxo30, Dtx4, Zswim8, Trim45, Lnpep, Pex2, Zfp638, Zfhx2, L3mbtl2, Zfp276, Mpi, Trim44, Ubr2, Rabggta, Zfr2,
Trim67, Traf7, Esr1, Spg7, Marchf9, Sqstm1, Trim58, Drp2, Traf4, Trim33, Rnf207, Nr1d2, Pias4, Trim66, Zfp385c, Trim56, Cxxc1, Cpb2, Zmat5, Utrn, Pter, Traf1, Churc1, Sirt4, Rnf41,
Mmp9, Rbm4, Lin28b, Zfand4, Phc1, Thra, Nr5a2, L3mbtl4, Trim59, Trim30c, Coq4, Zmiz1, Cpd, Ep300, Aars2, Zswim2, Afg3l1, Prickle1, Fbxo40, Vdr, Nbr1, Ubr3, Cpa3, Ca5b, Trim62,
Polr2k, Eri2, Zfhx3, Marchf7, Esrra, Traf3, Cryz, Atxn7l3, Trim47, Scaper, Suv39h1, Kat7, Ca14, Gata4, Rara, Kcmf1, Ehmt2, Zbbx, Marchf6, Cpa6, Cpb1, Ptgr3, Trim34b, Supt4b, Pias1,
Cpa5, Zmym3, Trim40, Trim50, Lig3, Usp45, Trim32, Ca1, Zcchc3, Ppara, Zfand2a, Rtn4ip1, Rbbp6, Prickle4, Zfp830, Trim12a, Nr1d1, Zmym5, Ubr1, Trim26, Adamts20, Adamts9, Nr6a1, Zfp346, Fbxo11,
Zftraf1, Phc3, Aars1, Nr3c1, Mmp10, Pdzrn3, Gata3, Ca13, Ciz1, Zcchc10, Rnf7, Zfhx4, Ca7, Zzef1, Trim71, Marchf2, Ca12, Setdb1, Rnf144a, Zswim5, Cpsf4, Nr2f2, Trim75, Trim30b, Aicda,
Zzz3, Nanos1, Ltn1, Nr2c2, Cpa4

Genes annotated directly: enables, ISS; ISO (24):
- Pola1 (polymerase (DNA directed), alpha 1)
- Shank3 (SH3 and multiple ankyrin repeat domains 3)
- Rabif (RAB interacting factor)
- Kat6a (K(lysine) acetyltransferase 6A)
- Slfn8 (schlafen 8)
- Grin2a (glutamate receptor, ionotropic, NMDA2A (epsilon 1))
- Birc5 (baculoviral IAP repeat-containing 5)
- Nsd1 (nuclear receptor-binding SET-domain protein 1)
- Zfp711
- Blm (Bloom syndrome, RecQ like helicase)
- Clip1 (CAP-GLY domain containing linker protein 1)
- Rabggtb (Rab geranylgeranyl transferase, b subunit)
- Rph3a (rabphilin 3A)
- Asah2 (N-acylsphingosine amidohydrolase 2)
- Cyld (CYLD lysine 63 deubiquitinase)
- Wt1 (WT1 transcription factor)
- Grin2b (glutamate receptor, ionotropic, NMDA2B (epsilon 2))
- Fntb (farnesyltransferase, CAAX box, beta)
- Akp3 (alkaline phosphatase 3, intestine, not Mn requiring)
- Timp2 (tissue inhibitor of metalloproteinase 2)
- Plscr1 (phospholipid scramblase 1)
- D2hgdh (D-2-hydroxyglutarate dehydrogenase)
- Ide (insulin degrading enzyme)
- Pam (peptidylglycine alpha-amidating monooxygenase)

Genes annotated directly: enables, ISO (31):
- Alb (albumin)
- Alpi (alkaline phosphatase, intestinal)
- App (amyloid beta precursor protein)
- Atp7b (ATPase, copper transporting, beta polypeptide)
- Gli2 (GLI-Kruppel family member GLI2)
- Hdac4 (histone deacetylase 4)
- Kdm5c (lysine demethylase 5C)
- Lims1 (LIM and senescent cell antigen-like domains 1)
- Mmel1 (membrane metalloendopeptidase like 1)
- Myo9b (myosin IXb)
- Nos1 (nitric oxide synthase 1, neuronal)
- Nqo2 (N-ribosyldihydronicotinamide quinone reductase 2)
- Nrg1 (neuregulin 1)
- Nup153 (nucleoporin 153)
- P2rx2 (purinergic receptor P2X, ligand-gated ion channel, 2)
- P2rx4 (purinergic receptor P2X, ligand-gated ion channel 4)
- P2rx7 (purinergic receptor P2X, ligand-gated ion channel, 7)
- Pde2a (phosphodiesterase 2A, cGMP-stimulated)
- Plscr1l1 (phospholipid scramblase 1 like 1)
- Plscr2 (phospholipid scramblase 2)
- Polr2a (polymerase (RNA) II (DNA directed) polypeptide A)
- Polr3a (polymerase (RNA) III (DNA directed) polypeptide A)
- Ptms (parathymosin)
- S100a13 (S100 calcium binding protein A13)
- Semg1 (semenogelin 1)
- Siva1 (SIVA1, apoptosis-inducing factor)
- Slc11a2 (solute carrier family 11 (proton-coupled divalent metal ion transporters), member 2)
- Slc4a8 (solute carrier family 4 (anion exchanger), member 8)
- Slfn9 (schlafen 9)
- Snca (synuclein, alpha)
- Tnp2 (transition protein 2)

Genes annotated directly: enables, IEA; ISO (61):
Acmsd Suv39h2 Polr1a Pdxk Tars1 Pitrm1 Sirt2 Polr3k Apobec3 Zmpste24 Kdm4c Mmp16 Mycbp2 Ece1 Erap1 Ikzf5 Mmp12 Enpp7 Mmp8 Sec24b Sord Zmynd8 Rasgrp1 Rnf125 Rxra
Rnf4 Morc2b Ca2 Tesl1 Slc39a4 Pml Cd4 Zfp593 Pparg Ace Polr1b Ptpn1 Pex12 Cpa2 Prm2 Phf5a Mdm2 Tnks Sirt5 Adamts4 Nt5e Cdadc1 Timp1 Ikzf4 Bhmt2
Snrpc Polr3b Rnpep Calb1 Rchy1 Smad3 Myt1l Bhmt Trim28 Sec24d Kdm4a

Genes annotated directly: enables, IEA; ISS; ISO (27):
Mbd1, Cda, Kmt2b, Trim24, Fbxl19, Galt, Tes, Morc2a, Napepld, Usp16, Kdm2b, Arih1, Ca9, Mmp13, Sec23a, Lta4h, Usp33, Tet3, Siah1b, Kdm2a, S100b, Cxxc4, Kmt2a, Tet1, Zcchc4,
Cxxc5, Parp1

Genes annotated directly: enables, ISS; IEA; ISO (59):
Tab2, Alkbh8, Gtf2b, Tet2, Thap1, Pla2g15, Shh, Lancl1, Zdhhc20, Phf8, Lactb2, Alad, Apip, Dpep1, Egr1, Zbtb48, Cad, Naaladl1, Dusp12, Itpr3, Hif1an, Enpp3, Esco1, Glra1, Kdm5a,
Primpol, Thap11, Tk1, Rgn, Mme, Birc2, Tab3, Phf2, Bmi1, Eprs1, Sirt3, Dhh, Aire, Tnfsf10, Nudt3, Iscu, Rnf8, Kdm5b, Acer3, Hhip, Sap30l, Prim1, Dnajc24, Rnf2, Rictor,
Samhd1, S100a5, Sod1, Uhrf1, Smpdl3a, Slu7, Kdm7a, Uba5, Bbox1

Genes annotated directly: enables, ISS (6):
Hdac10 Phf14 Sirt6 Timp3 Timp4 Zdhhc15

Genes annotated directly: enables, IEA; IBA; ISO (7):
Polr2l Adh7 Adh5 Sec24a Adh4 Adh1 Sec24c

Genes annotated directly: enables, ISO; IEA (5):
- Gch1 (GTP cyclohydrolase 1)
- Akap8 (A kinase anchor protein 8)
- Timm8a1 (translocase of inner mitochondrial membrane 8A1)
- Upb1 (ureidopropionase, beta)
- Dpp3 (dipeptidylpeptidase 3)

Genes annotated directly: enables, ISS; IBA; IEA; ISO (7):
- Bkgd (beta-keto-L-gulonate decarboxylase)
- Czib
- Dhx58 (DExH-box helicase 58)
- Ifih1 (interferon induced with helicase C domain 1)
- Litaf (LPS-induced TN factor)
- Qpctl (glutaminyl-peptide cyclotransferase-like)
- Rigi (RNA sensor RIG-I)

Shown not to apply (1):
- Ptgr2 (prostaglandin reductase 2): enables, ISS

Complexes and other annotated entities (5):
- SAGA complex, KAT2B variant: enables, NAS PMID:15115762
- TFTC histone acetylation complex: enables, NAS PMID:15115762
- SAGA complex, KAT2A variant: enables, NAS PMID:15115762
- NMDA receptor complex, GluN1-GluN2B: enables, ISS
- NMDA receptor complex, GluN1-GluN2A-GluN2B: enables, ISS

GO term: zinc ion binding
Binding to a zinc ion (Zn).
Identifier: GO:0008270
Synonyms: zinc binding; Zn binding
Parent terms: is a transition metal ion binding
